lem-2 (LEM protein 2)
Caenorhabditis elegans, ChIP-Atlas target genes

Method: ChIP-seq peaks within 1 kb of the transcription start site, averaged over public experiments; at most 1,000 genes are listed

Genes ranked by mean peak score (1000):
C26H9A.3, K08D8.6, K08D8.1, Y62E10A.3, trf-2, C55C3.8, Y80D4G.2, Y1A5A.1, C36E8.6, Y8A9A.2, Y57G11C.8, clec-9, Y51B9A.5, sre-47, Y47H10A.4, Y23H5B.3, Y62H9A.7, asp-19, C53C11.4, fbxa-75, ZK1053.2, clec-223, clc-23, Y61B8B.3, Y41E3.13,
srh-246, rgs-8.2, T13G4.4, elk-2, F39E9.14, fbxa-221, ugt-24, C49A9.6, str-52, srbc-20, C17H11.4, catp-1, Y105C5A.10, rgs-8.1, nhr-141, irld-1, W07G1.1, pot-3, Y57G11C.1130, age-1, Y71A12B.12, cpt-3, Y106G6E.8, pck-2, pph-5,
Y51F10.4, C14A6.8, Y73F4A.1, Y53F4B.26, zig-9, sdz-19, oac-12, Y43F4A.4, Y53F4B.19, Y53F4B.17, sws-1, algn-7, srx-125, mrps-35, Y39A3B.7, rol-1, T26C11.2, Y48E1B.3, clec-122, F52G2.3, nsph-3.1, Y52D5A.2, frm-5.2, Y17D7C.2, dpy-4,
znf-236, F55B11.5, srsx-6, etfr-1, C14A6.7, pqn-79, pqn-76, Y43F8B.23, srv-11, nhr-225, Y48E1C.2, gtnt-47, Y53F4B.7, F19B6.3, Y38E10A.8, obr-1, grif-1, BE10.5, BE10.3, pde-3, Y47D3A.21, Y87G2A.16, sto-4, dct-13, col-137,
frpr-7, F39B3.3, sre-52, Y47D3A.31, F54F12.2, saeg-1, col-98, spat-2, F27E5.7, Y116A8B.4, twk-40, rom-4, Y69A2AR.16, nhr-121, him-19, Y22D7AL.3, Y54E2A.8, ddx-46, C50F7.5, prp-3, mvk-1, Y46G5A.36, daf-2, Y34D9A.7, Y116A8C.467,
gtf-2H1, pinn-4, F14F7.5, lgc-26, daf-7, ador-1, srw-85, nsun-2, nas-6, arid-1, spsb-1, Y53F4B.18, mcd-1, Y105C5B.5, odr-2, cht-4, C18D11.1, spat-3, Y32G9A.3, nhr-115, epg-3, fog-1, F16H6.9, C52A10.3, B0238.15,
jac-1, cyp-13A11, hgap-1, cup-14, T13A10.2, spat-1, Y111B2A.21, C04H5.1, T06A4.3, T06A4.1, cpsf-1, pacl-1, afd-1, arrd-11, tag-276, lgc-19, Y105C5B.17, ZC262.7, K10H10.7, K10H10.10, src-1, swsn-1, Y105E8A.28, srz-42, H12I19.115,
ddx-10, txt-3, asp-17, gab-1, lips-7, btb-6, aakg-1, Y71A12C.2, F16C3.3, F16C3.2, nssp-29, K12C11.5, Y22D7AL.12, trip-4, pat-12, idpp-1, F53G2.1, srz-102, Y50D4A.4, rsy-1, flp-25, Y53H1A.2, cutl-25, rhgf-3, Y67D8C.6,
T04B8.1, twk-31, set-23, brp-1, abu-5, faxc-2, srh-104, srg-34, fbxa-209, col-52, col-19, mps-3, C24H12.4, gda-1, set-27, cul-3, W02B3.3, dpm-1, Y75B8A.39, dph-7, B0250.18, kvs-4, F58H7.1, Y39E4B.11, Y34D9A.3,
math-13, col-164, fbxo-11.2, cfap-36, Y60A9A.1, fbxa-59, sri-39, mrpl-22, F33H12.7, ddx-27, abu-11, math-7, ints-3, cpg-7, Y39B6A.7, F36H12.10, C02B10.6, tric-1B.2, nhr-18, ssp-9, ssp-11, nhr-217, hsd-1, hmg-1.1, Y82E9BR.20,
Y82E9BR.10, twk-45, pqn-90, eif-4A3, Y105C5A.15, dapk-1, Y38H8A.1, T07A5.7, F56A6.8, smg-8, scrm-6, F22G12.3, asp-1, slc-17.6, F48G7.5, Y43F8B.1, K10H10.12, ugt-46, test-1, nhr-247, neto-1, drl-1, col-101, Y47D7A.11, Y48G8AR.8,
ncs-7, snt-5, irld-39, hpa-1, glt-7, Y108G3AL.2, ssp-19, lipl-5, Y97E10C.1, Y71H2B.2, Y52B11A.8, F36D3.5, F15D4.4, pqn-78, clec-109, Y65B4A.4, W03G1.5, F49H6.8, F49H6.5, F49H6.12, daam-1, Y71F9AL.6, H12D21.11, gbf-1, F56C3.8,
C01F1.5, nhr-158, ngn-1, col-138, Y71G12B.25, Y18H1A.9, Y18H1A.8, nspa-5, nspa-4, col-129, clec-250, asp-16, col-108, Y67A10A.11, sqv-6, F16H6.4, ubc-3, col-135, Y71G12B.31, K12C11.1, ttm-1, srx-113, F56H9.6, C25F9.8, Y26D4A.12,
Y57A10A.27, M01D7.9, rbm-28, pqn-80, Y48G1C.6, top-3B, abu-12, unc-34, set-29, etr-1, col-105, cng-2, Y66D12A.8, Y41D4B.1, smrn-1, idpc-2, nsun-5, Y47G6A.31, C23H5.11, ser-7, nhr-185, athp-3, F56A8.8, F46F5.5, eif-3.I,
sydn-1, ssq-2, srt-61, nhr-178, F49D11.11, F21D9.11, Y47D7A.13, nspb-10, col-48, Y54E10BL.1, spe-55, Y54E2A.9, srz-64, cyn-17, nssp-1, Y81B9A.2, srw-84, klo-2, W04A4.2, E02H9.7, otpl-1, dur-1, unc-89, pals-18, fshr-1,
fbxa-220, col-126, clec-20, algn-3, Y54B9A.1, R10H10.4, nhr-61, dpy-1, srh-41, ints-8, col-88, abu-7, abu-6, abu-2, Y45F3A.8, grl-16, fbxb-104, R02F11.12, R02F11.11, C29F9.12, srt-19, pqn-57, oig-5, nhr-157, abu-9,
T07D3.9, C08F11.7, taf-4, abu-8, Y73E7A.3, Y69A2AR.51, herd-1, C03A7.13, snpc-3.1, puf-7, cat-2, Y71F9AL.7, Y71F9AL.25, Y66D12A.24, Y57A10A.29, Y48C3A.5, Y43F8C.5, F26F2.9, F26F2.3, F26F2.2, C16C4.1, snt-3, nprt-1, adpr-1, Y65B4BR.1,
Y51H4A.23, Y39G10AL.1, Y37E11AM.3, T25D1.3, K09F6.9, K01A2.10, eakr-3, hpo-39, cnt-1, Y39G8C.2, snf-7, nas-1, map-1, laf-1, Y74C10AR.2, Y38E10A.17, F49E11.7, F47B3.6, F47B3.1, srh-34, srh-173, col-49, Y5H2A.4, Y5H2A.1, phyh-1,
Y116F11B.14, M01H9.5, H34I24.2, spe-18, srt-28, spp-23, scl-20, prhg-1, dmd-8, ace-2, cdk-14, Y75D11A.2, Y44E3A.7, F58D2.4, F58D2.2, agns-1, C24B9.3, ztf-20, srab-10, gcy-18, ZC395.11, Y7A5A.24, phkb-1, Y51F10.3, Y51A2B.5,
Y51A2B.4, C55C2.4, C55C2.3, C18G1.1, srh-291, spsb-2, rsr-2, pqn-87, oac-30, rcor-1, mlc-7, aldo-1, abu-15, Y116A8B.1, T05D4.2, gtnt-27, lag-2, Y59E9AR.7, Y59E9AR.2, Y59E9AR.1, Y17D7B.4, W04B5.8, F47G6.3, C38C3.3, lsy-27,
fbxa-188, Y47G6A.26, Y18H1A.15, F15A4.10, srh-290, pqn-54, fpn-1.2, col-139, Y38F1A.4, R119.3, F41F3.1, srz-74, prmn-1, plep-1, pif-1, nhr-236, ctl-3, Y59A8A.8, Y48G8AL.13, T27E9.6, F55C9.5, F13C5.2, F08B12.11, C05C8.7, col-51,
Y51H4A.25, R13D11.4, R13D11.10, sra-18, nlp-9, Y48E1B.8, M01D1.12, F11D11.21, F11D11.12, ztf-25, ttr-57, Y43C5B.2, F46B3.23, C33C12.7, zipt-2.2, pqn-91, pqn-74, irld-66, dpy-13, Y50D4A.1, Y49E10.29, Y116F11B.17, T07D10.1, F35C5.1, srd-3,
rom-3, eva-1, Y38E10A.14, Y51F10.7, Y37D8A.8, Y116A8C.10, W10C4.1, F14H3.6, F14H3.5, vang-1, unc-75, tsp-9, spe-48, sam-10, nhr-238, math-38, kin-1, fbxa-12, col-125, clec-261, arg-1, Y59A8B.19, Y51F10.15, Y46H3D.8, Y41C4A.32,
Y39A3A.3, Y37F4.1, R11A5.6, C13A2.9, Y39G10AR.15, Y116A8C.23, W04A8.6, Y59A8B.26, F19B2.6, sec-11, fbxa-78, fbxa-151, col-133, F07E5.12, zyg-8, Y43F11A.4, Y43F11A.1, Y18D10A.2, Y105E8A.21, R03H10.4, B0454.6, acr-2, faxc-1, Y56A3A.16, T26C12.3,
F55C9.14, srx-28, srt-13, sra-33, osm-11, mxl-3, dpy-3, cysl-2, cpr-4, clec-258, ccch-5, car-1, apd-3, Y47G6A.19, Y43F8B.3, Y116A8C.20, C29F9.5, C14E2.3, phat-5, inx-19, fbxb-64, clik-3, cgp-1, Y65B4A.9, Y38C1AA.7,
Y38C1AA.19, H25P06.5, ifas-2, srw-122, lgc-22, fbxa-194, fbxa-118, cyp-34A2, W09G12.9, T21B4.15, R02C2.1, F35E8.10, F11A6.16, ule-1, srj-38, madf-9, Y75D11A.3, Y41C4A.21, Y41C4A.18, Y20F4.8, T08B1.1, T03F6.3, C09F5.3, sri-67, ptc-1,
nhr-76, clec-260, W04A8.9, W04A8.5, K01A2.5, sre-43, snpc-3.2, scc-2, mltn-10, atg-4.1, Y48G8AL.12, F41F3.8, F41F3.3, F40G9.14, tufm-1, tlp-1, str-260, srg-61, rimb-1, ivph-3, his-66, his-65, his-58, his-57, his-47,
emb-4, egas-1, cyp-31A2, col-142, clp-7, Y49F6A.11, T26E4.4, T23B5.6, F53B3.5, F52D1.2, C35E7.11, sri-17, ntr-1, nhr-74, ephx-1, col-97, clec-106, ZK1240.2, ZK1240.11, Y17G7B.23, C40A11.8, C40A11.7, C33C12.11, xpc-1, skr-15,
mel-46, fcd-2, crn-1, asp-15, Y87G2A.2, Y69A2AR.22, Y43F8B.28, Y43F8B.18, Y43F8B.17, T05A8.7, col-103, nsph-4.2, nsph-4.1, Y57G7A.6, Y57G7A.3, K11H12.5, K11H12.4, K11H12.10, uaf-1, tgt-2, sri-38, srh-300, srh-298, skr-6, nhr-277,
mig-14, dnj-27, Y66D12A.7, Y37H2C.4, phat-4, nhr-57, mrps-10, gpx-4, Y65B4BL.1, Y55F3BL.4, Y34D9A.8, M151.1, nanp-1, tba-9, pck-3, npr-26, nhl-3, lron-14, lbp-3, fbxb-100, col-43, col-122, ceh-30, Y41C4A.12, Y105C5B.9,
R01B10.2, C01B9.4, sbp-1, plx-1, pkd-2, pid-2, fbxa-61, ZK402.2, ZK402.1, Y71F9AL.2, K09E3.2, F53A9.8, F43C11.16, F07C4.11, C31C9.9, ubxn-3, tmem-218, srw-79, srw-51, ser-6, npr-23, nhr-270, gst-22, col-94, col-93,
col-92, col-86, clec-233, ces-2, ZK909.6, Y37D8A.5, F54D12.9, F28A10.8, F21H7.3, C04B4.1, math-31, math-1, kin-33, gln-3, bath-24, dbd-17, srh-217, snx-14, rpoa-1, parp-1, nhr-241, lgc-33, lec-6, act-5, Y71F9AL.1,
Y113G7B.28, K10G9.2, K08D8.10, C55C3.3, ugt-50, trm-2A, tbb-2, srd-28, sqt-2, scrt-1, pcyt-2.1, nspf-3, lin-11, ins-16, frm-1, ddo-1, clec-139, ZK380.4, Y71G12B.5, Y55F3C.9, idpc-1, Y45F10A.7, Y43F8A.2, Y116A8C.19, W03F9.9,
F49H6.15, F17B5.8, F17B5.10, C47A10.12, C45H4.18, enee-1, B0205.10, pat-9, itx-1, ilcr-1, ech-7, Y41D4A.7, Y38H6A.3, T20B5.2, M70.1, F40G9.6, F40G9.5, vglu-2, ptr-16, nlp-68, inx-12, col-42, srh-105, sre-46, dys-1,
cyp-33C2, cnc-11, bath-35, bath-34, T26C12.2, T22F3.12, B0019.2, nphp-2, nhr-245, ins-24, faah-6, Y54E2A.5, Y116A8A.6, Y116A8A.2, Y116A8A.150, T08B6.4, R12A1.3, F16G10.1, zip-12, srw-133, sdz-30, mnr-1, egl-4, col-65, clec-100,
Y75B8A.63, Y71G12B.33, T05B4.8, T05A8.6, K08C9.2, C16A11.4, C14E2.6, txt-1, thoc-7, tag-164, srz-44, srv-15, rpl-10a, nlp-15, nhr-86, mbtr-1, lin-66, hot-2, hil-2, elp-1, daf-28, col-68, col-20, bca-2, ant-1.1,
ads-1, Y92H12A.2, Y76B12C.9, Y71F9AL.12, Y51H7C.9, Y48G1A.1, Y45F10B.59, Y41E3.6, Y37D8A.4, Y116A8C.30, H37A05.4, F58H7.5, F56A6.5, F53E4.2, F53E4.1, F13A2.3, C14E2.5, C14E2.1, srh-281, srh-279, rict-1, dbd-8, hpo-25, ZK1025.8, ZK1025.2,
Y47D3B.12, Y40B10B.1, T16G12.12, R05D7.2, K10C9.4, F47E1.2, F16G10.5, unc-122, fbxa-140, Y57G11C.20, Y57A10A.2, W04E12.4, pei-2, F54F11.1, F08G2.8, C29G2.3, C23H5.8, sri-16, ntl-11, epg-2, clec-104, alh-12, rcd-1, T06C12.14, C44B12.9,
C44B12.3, ztf-22, tbc-17, arl-3, Y45F10D.6, Y39G8B.7, F49F1.12, F49F1.11, F49D11.3, B0281.4, AH10.2, srh-112, set-25, scl-25, rabx-5, ins-26, fbxc-20, fbxa-54, fbxa-4, ced-2, Y39B6A.37, Y39A1A.24, Y39A1A.2, Y22D7AR.7, Y22D7AR.6,
Y105C5B.18, T12B5.15, T12B5.14, T02H6.8, T02H6.10, K11H12.9, F42G2.7, F42G2.5, gmap-1, srh-182, snb-5, skr-7, polg-1, nhr-90, nhr-171, mua-3, gsp-3, gba-2, flp-14, clec-199, ZK1053.1, srlf-27, Y54F10AR.1, Y47D7A.9, dnbp-1
